Organism: Homo sapiens
Source: GTRD 20.06
Method: at least one ChIP-seq meta-cluster of the factor in the promoter, -1000 to +100 bp from the transcription start site

Bound genes (2501):
PDXDC2P-NPIPB14P, ZBED5-AS1, ITSN1, MALAT1, HSPA1A, EAF1, ENPP5, CBLB, RPL31, ERH, THAP9, ENSG00000186184, ANKHD1-DT, ENSG00000280177, TDRKH, ERVE-5, TYW2, ENSG00000251535, MEX3C, HGS, IDI1, ENSG00000280161, PXN-AS1, RND1, KIF20B,
ENSG00000266929, ZNF805, ANKHD1, RTN4, ZNF519, CDIPT, SIN3A, OTULINL, UBE2J2, ZNF875, AP000944.1, NFIL3, FOXK2, MICA, CWC15, COPG2, LENG1, IER5L, ZNF460-AS1, YKT6, CCDC159, ZNF687-AS1, ENSG00000271616, MRPS23, SNHG1,
COX6B1, PANK3, TOMM40L, C3orf86P, RBM14, FER, EIF2B2, ATL2, DDX5, BICRA-AS2, KIN, ENSG00000253618, CNPY3, ATP7B, SNORD12C, STT3A-AS1, TPD52L2, ADSL, ENSG00000281010, MROH1, PITX2, ZBTB7B, IPO9-AS1, ZNF44, NRSN2-AS1,
MRTFA, ZNF790-AS1, ZNF449, APPL1, ATF7, AGRN, STAG3L4, POLRMT, FBXL6, MFSD12, NAP1L6P, WDR25, TMEM248, CFAP410, NR2F2, AC027307.1, SHKBP1, PI4K2A, RNU6-204P, CLUHP3, ZDHHC5, LINC01446, STARD5, RBM15-AS1, PDPK1,
ENSG00000262099, ALDH6A1, CASP8AP2, IARS1, ENSG00000260519, ZMYM2, CTSH, CHD6, KLHL6, PCBP2, MIR548AW, WDR45, ACBD5, NFKBIB, ENSG00000269476, ENSG00000214439, DDX39A, SNHG19, BMAL1, IRS2, ENSG00000262879, ZNF823, FZD4-DT, DENND4A, TNS1,
KMT5C, B4GALT5, SNRPA, ZBTB20, HISLA, ZFHX3-AS1, CEP68, ORC3, DNAJB4, FERRY3, PIGF, RRAGC, RHBDD1, FKBPL, H1-5, UPRT, SRSF3, ZNF599, ENSG00000271220, MRPS18B, DBP, NPRL3, CTPS1, C1orf52, YPEL5,
POLR3K, LOC105377134, MRPL20-AS1, WARS1, NAA10, NUDC, DNHD1, LCMT1-AS1, SGO2, CDKL5, ZMAT2, HSPA5, CROT, RBM27-POU4F3, C6orf52, TET1, MRPL43, MYH14, CXXC1, NUDT2, LCMT1, HSPA5-DT, TP53TG1, ENSG00000254553, ZNF429,
FKBP5, CCR5AS, STAP2, MIR3681HG, NUCKS1, RSBN1L, ENSG00000255517, ARHGAP33, ARHGEF10, CDK5RAP2, ZCCHC17, HCCS, ASF1A, CTDNEP1, SPSB3, GNG4, MIR4999, BTD, NPL, ELOVL6, MROH8, TCF3, PRRT3, TMX2-CTNND1, APTX,
RSPH1, DCAF15, DHCR7-DT, IKBKB-DT, MYLIP, MAP3K13, DCTN3, SLC41A1, ZNF91, MCOLN1, RUMY1, PADI2, AC084871.1, CHAF1A, AAMP, ERCC2, AK2, RDH13, CDK5R2, AOC1, TRAFD1, CHCHD3, SESN1, HNRNPH2, KPNA2,
MED22, MANBAL, TTC23, WDR5B, ENSA, NUP98, LRRC61, ENSG00000233203, MRPL54, F11R, SBNO2, STPG1, PNKP, SAXO6, HMGCR, GTPBP4, SYT12, DDX49, ZNF587, ENSG00000268858, ZNF564, AL008635.1, TNRC6B, ATP6AP1-DT, AFG2B,
TBL1X, SMYD3, PPP3CA-DT, PPP1R15A, PRDX5, JPT1, IVD, LEPROTL1, ZNF326, ENSG00000259316, INO80B-WBP1, FCHSD2, SEC24C, PER3, CAT, PIGS, LINC01732, HCG25, CCDC12, GLTC1, MCM6, DNMT3A, CCDC91, SDE2, ORAI3,
KIF2C, SLC25A28, HYKK, RGMB, RPF1, SNHG29, GLCE, FUCA1, CACNA1G, RUVBL1, PQBP1, RAB39A, ARRB2, CORO7, G3BP1, KATNIP, GUCY1B1, EEA1, SNORA80D, POM121C, MED30, MAP3K3, ZBTB3, TMEM143, PPP6R3,
COQ7-DT, LGALS3BP, BAIAP3, ZNF682, PIK3R1, FKBP3, PPP1R10, ZNF653, PSME3IP1, TULP3, COG3, PPFIBP1, CIT, CCRL2, AC091212.1, PNN, NUP54, MIIP, YIF1A, CHRAC1, ENSG00000242073, HIF1AN, WDR81, HIBADH, NBR2,
DHRS7B, CEP164, NR2F6, MTRFR, SRM, CIC, GINS2, ZNF776, C5orf34, PPP1R7, XPO1, PSAT1, ZBED5, ATF6B, SPICE1, ZNF417, HSP90AB1, MRPL28, EEF1A1, GPR158, LOC107985532, SKIDA1, ENSG00000229582, EEIG1, KCTD2,
ENSG00000261002, PGAP2, EHD4, ENSG00000169084, BBS10, MEMO1, EEF1AKMT3, ATP8A1, DNAAF3, STK17B, CAPSL-DT, GTPBP1, MIR1205, AKTIP, CPD, ESR2, LZTFL1, CTNS, KANTR, HNRNPC, TMEM184C, HLTF, TNPO2, PRR11, ENSG00000255835,
SAMD9L, SOCS5, ENSG00000261304, SORBS2, RBM23, DUSP10, AL138762.1, RUNX1T1, AC079834.2, HIP1, MIR7-3, ORC2, EBP, PYCR2, MED8, TSPAN31, LOC100652758, CHEK2, ENSG00000249307, CDCA2, FANCM, GPR108, HTT, PAXBP1, TMEM205,
SLC15A4, IMMP1L, SUPT6H, DNM2, LOC105371083, EPCIP-AS1, NPC2, SOCS2, ZBTB5, CALR, SBDSP1, BFAR, TCEA1, COA6, ENSG00000250061, ZBTB18, PUM3, ZSCAN31, FASTKD3, DNAI3, NIFKP7, NEAT1, PCSK6, ENSG00000141858, FLYWCH2,
SRGAP1, IL11RA, ENSG00000224311, AC004771.4, TMEM160, TMTC4, ELMO2, NBPF12, MTMR4, AC011498.1, PTPA, AP3D1, ADAR, FZD7, ZNF66, NRDC, FBH1, AKAP17A, NR2C2, RPN2, ENSG00000228175, ZNF134, TBX2, AC022364.1, BCL2L1,
HOXC13, RBM14-RBM4, FMNL3, LINC01300, KCTD7, COQ6, HDAC4, LMNTD2, ZNF250, PUSL1, RNVU1-21, LIN37, INHBE, SNX32, ZNF93, LOC791091, ERICH1, TXNDC16, INO80B, HSPA1L, HEPH, RND2, CEBPG, DHCR24, FAM156A,
NDUFS3, OR1AB1P, HJV, PTMS, GRK6, CDIPTOSP, ENSG00000272662, ZNF799, SLC4A1AP, FAAP24, CDK13, UTP23, METTL23, KHSRP, SEMA4F, PSMB10, MAN2A2, ENSG00000267261, DIAPH3, RNF181, CHD2, RPS27, PMS1, LOC107984948, RAB11B-AS1,
MARCHF7, RBIS, ENSG00000237054, EDF1, SLX4IP, ENSG00000261487, RASSF7, RNFT2, CYB5A, HEXIM2, FAM111B, GNG5, UHRF1, CLN8, LAMTOR4, RPSA, ENSG00000254791, CALR3, CD101-AS1, NONO, ZMYM5, IFTAP, ENSG00000257221, ENSG00000268870, EPHA7,
HMGB2, IPO4, WBP11, RBM27, PRKCZ, SZT2, GGCT, SRGAP2, BRWD1, SMAD2, RALGPS1, KANK3, RPLP1, PAX9, LOC105374943, COPS7A, RAB3A, RAB8A, HIRA, ENSG00000260927, CCDC51, ZNF718, ZNF678, RWDD4, AC018653.3,
AD000671.3, EML2, CREB3L4, MTMR14, JUNB, HYCC1, AL359878.1, MEGF9, TCF19, AC020922.4, ARID1A, SORT1, NHLRC3, TBC1D17, ATP6AP1, AC073263.2, SMARCAD1, ZNF732, PSPH, RNF5, VAMP1, PSMC3IP, MAP3K9-DT, CCZ1, TBP,
SDF2L1, ABHD17B, SRP14, TMEM198B, PDZD7, SACK1A, KRT18, ENSG00000260475, CCDC28A, AC073050.1, TLE4, AMOT, DCAF11, NRSN2, RARS2, NDUFAF8, GLA, THAP9-AS1, PDCD6IPP2, C5orf22, ZDHHC12, ABCB8, DNAJB5, ELP5, ID2-AS1,
ZNF574, ENSG00000249406, LINC02579, KCTD9, BRIP1, PGK1, SLC27A1, ZNF442, ENSG00000262481, ATP5MC1, PBX2, BMF, CETN3-AS1, UACA, LOC105369187, ENSG00000120709, SPTLC2, MTMR12, PRKACA, PARP3, HNRNPL, PSKH1, CBX5, GOLIM4, PEF1,
ZNF253, MYL11, SNORD60, TRIM6-TRIM34, STT3B, PER2, LRRC37A3, DNAAF8, MIR320A, NFE2, MIR5087, CCDC137, LOC124901449, GTF3C1, CHLSN, ASL, DDX11-AS1, NSMCE1, TEDC1, MEPCE, CLEC16A, CEP152, SNHG25, MPP2, PTRH1,
ABHD2, PRPF8, INTS3, MXD4, MICAL3, LMTK2, RBL2, ENSG00000258982, MORC3, AP000769.2, HES1, NSMCE1-DT, TMEM14B, VPS39, HS3ST3B1, RSRC2, U2SURP-AS1, AEN, ACTMAP, SLC38A12, BAD, KPNB1-DT, TANGO2, ENSG00000229947, DIS3,
ANKMY2, VEZT, NMT1, ATP8B3, SUCO, PODXL2, CERS6, ENSG00000280426, ZBTB11, LCA5, KDM4A, BNIP3L, DERL1, MECP2, VCP, ZNF687, SNORD27, PLCXD1, SGMS1, ABHD8, RRAGC-DT, TMEM9, UBE2O, ZNF695, ANP32A,
BRI3, ERC2, ARMC6, TSPAN15, RPS6KA5, ENSG00000257921, SMARCAD1-DT, IGF2BP3, RFX2, KIF14, PPP3CA, B9D2, ZNF213-AS1, ZNF714, CNTRL, CCT6P1, ACVR2A, AMD1, EMG1, ZNF563, WHAMM, COPZ1, BECN1, PDK2, PROSER3,
ENSG00000258017, ZNF101, RMI2, ENSG00000245904, DGCR8, USP1, ZC2HC1C, GNAZ, TMEM164, PGK2, RNVU1-19, TULP2, LRATD1, ACOT8, ZSCAN20, SMIM26, TMCC2, VANGL1, PAAF1, LRIG1, PDP2, ACAP2, ZDHHC9, LINC02210, ANKRD54,
ERI3, TPI1P2, HMBS, AP001437.1, RNU6-92P, HINT2, ENSG00000273269, CCDC28A-AS1, SRSF6, ZNF75D, OGFOD1, SLC35F2, SF3B4, BZW2, EIF4B, TICRR, PIBF1, DPY19L3, NCK2, GLUD1P3, H3-3B, PLCG1, ENSG00000254929, PURB, RIOK3,
COPS7B, TRMT112, HOMER2, HDDC2, ZNF669, DNAJB5-DT, UBE2T, NUP107, EIF5, ANAPC15, COX16, AL133551.1, MAP1LC3B, MIA3, NLGN2, GLB1, STAG3, DAPK3, PRMT2IP, LINC02577, GDF15, RAB40B, OSBPL3, GPR155, PCP4L1,
FLAD1, SAP30-DT, ZFAS1, DYRK1A, OXSR1, ANKRD11, ENSG00000269038, ENSG00000237436, GON7, DOHH, TDP1, MPHOSPH8, MED29, STARD7, PMS2P4, CAND1, VMP1, ATPAF2, MICB, EIF2AK3, AC010761.5, VIPR1, ENSG00000248101, CGGBP1, CAPSL,
KANSL2, TRAIP, DANCR, ZNF195, GUSBP1, KIF18B, NFE2L1-DT, SFXN5, PDCD11, TRIB3, MAGI1, CCN1, GRN, LINC00642, MCM3, ZNF548, TTF2, ZNF492, AL358472.4, ALKBH5, YWHAG, ZNF622, ZNF143, PAIP2B, SLC2A8,
NNMT, USP5, UFD1-AS1, AP003419.2, RNU5E-1, AIM2, C2CD3, NFATC2IP, ZNF324B, C11orf21, TCP1, MYCBP, SSR4, MAPK14, METTL13, SNORD55, NGDN, ENSG00000171570, POLR2J4, GALNT18, DYRK1B, TIGD3, CCT6A, NEMP1, LRSAM1,
AC011473.3, C22orf39, MBD4, MKKS, ATP6V1E1, BANF1, WASF2, SMARCA2, ENSG00000273106, ZNF691, HOMEZ, PPIE, IBA57, ADPRM, RNF26, TUSC2, POMT2, ZNF691-DT, MUS81, SEC61G, STX5-DT, IFT27, ZNF555, ENSG00000267265, ENTPD7,
C19orf44, ZNF837, PISD, ENSG00000234494, DNAJC27, TUBBP9, SLC25A11, RPL18A, FAM117A, ENO1-AS1, EPB41, ZNF267, C7orf57, HERC3, COQ8B, BAZ2B-AS1, LINC00680, ENSG00000228327, ARID4B, CENPX, RBM15, ARL16, TMEM167A, RPL8, ST3GAL3,
GALNT9, P4HB, ELF1, DTD1, CRIPT, XPOT, SLC39A3, ZNF200, SKA2, RSPRY1, DHX38, ENSG00000246982, HINFP, TARS2, PGP, FYN, HDAC11, AURKAIP1, AC083880.1, BUD23, SEC14L1, ZNF17, ENSG00000255139, ENSG00000214796, DHPS,
NLRP6, FAM234B, SCN9A, CYP2R1, LINC00355, PDCL, ADRM1, SLC8B1, JMJD6, PCGF3-AS1, NLK, ENSG00000282996, ZNF407-AS1, PPIL1, CANX, HACL2, PGD, MANF, CDC25C, SLC25A42, ENSG00000236200, MAPKAPK3, RNF44, SAT1-DT, PHPT1,
LINS1, MTOR, SYDE2, SLC35B2, CYLD, ZNF789, ENSG00000259899, ZFAND2A, SP1, PAF1, RNVU1-28, PAN2, SCO1, LINC01169, PTK2B, S100PBP, AL596094.1, ENSG00000133961, ENSG00000259467, RHCE, ZNF367, EOGT, RITA1, ACTB, TOGARAM1,
AMN1-AS1, ROGDI, NRL, ENSG00000268750, ZNF833P, ENSG00000216331, ONECUT2, TIMM17B, ELP4, GNAI2, RPS18, POU5F1, PARK7, SNRPD2, SAP130, ZNF556, ENSG00000282024, WDR74, GET3, IL6ST, FZD2, MAP3K9, KBTBD4, CENPA, CCNK,
TESK2, ACO2, STK11IP, EMC9, LOC105274304, AHI1, TSLIG1, RAD54L, COTL1, DECR2, BUB3, TRIM11, MGAT1, ZNF584, AC010654.1, MPND, GRPEL1, CAGE1, POLR3D, COPE, PLA2G15, ERCC3, CDC6, ENSG00000236269, PPM1K,
IL23A, HCCS-DT, EP400P1, AC022916.1, THUMPD3-AS1, AL161756.1, NCBP2AS2, INTS4, YPEL2, TATDN3, STIP1, DAZAP2, TYW1B, EFNB2, BPGM, CNNM2, AGGF1, DCLRE1B, TRAF7, PAK1IP1, ENSG00000256407, BMP6, CRAT, ERV3-1, KBTBD3,
TBCB, AC022098.4, EGR1, DCAKD, TTC16, TEX10, ENSG00000269110, GFI1B, ENSG00000231086, ENSG00000268266, PDXP, NFIX, SECISBP2, DNAL4, GBF1, MXD1, CALM2, GPR180, HPCAL4, UBXN6, TMEM38A, METTL14-DT, OS9, DACT3, SLC25A37,
ENSG00000232546, ENSG00000267282, ALKBH7, STAG3L1, ENSG00000124224, TSLIG3C, BSDC1, TMEM183A, MAPK9, TSPAN3, CTTNBP2NL, ZNF671, EPM2AIP1, PCNT, ENSG00000230310, PREPL, TNKS, MRPL27, ENSG00000225760, WDR6, TMA7, ACTN3, CDKN3, KCNAB1, CREB3L2,
FRYL, PCBP1-AS1, PPIA, SRP14-DT, TJP3, LINC01270, TMPPE, ARID3B, LDLR, ATF7IP2, GOLGB1, TPM1, ZNF443, SMG7-AS1, PIGM, RPL12, TBC1D10B, AC007834.1, NCK1-DT, ENSG00000268400, PRMT1, QPCTL, ENSG00000280403, LMTK3, KMT5A,
RAP2B, ENSG00000256100, DEAF1, FTL, ABCA7, CDC20-DT, PCGF1, TMEM97, FRMD5, KDM6A, CARD8-AS1, C6orf89, RPUSD1, KMT2A, DMWD, HJURP, MPPE1, RNU5E-6P, HMGCS1, PPIP5K2, ENSG00000268790, SUN1, IGSF9B, NUDT16-DT, BUD31,
ELAVL1, WDR1, TCF15, GRB2, NPHP4, TCERG1, GALK2, SNX12, PSME3, PER1, IGFLR1, HSPA8, C10orf143, ENSG00000261884, ARHGAP4, LRRC74B, H4C12, ENSG00000269533, NUCB2, PSMA5, IL6ST-DT, PIN1-DT, ZNF672, ACYP1, AC024575.1,
RNVU1-7, TRAF2, EFHC1, MTF1, SNORD25, ITFG2, IFI27L1, TPRG1L, PDIA4, UBE2I, SAMM50, RP2, XRCC4, SPATA1, ALDH1A2, C3, KPNB1, CENPM, ENSG00000264668, RNU11, ACTR2, JMJD8, PCBP3, GGPS1, ENSG00000233396,
ID1, PGAM5, NDUFS8, COQ7, SLC25A3, DLGAP1-AS6, ENSG00000279268, ENSG00000256943, LRRC45, TRMU, ZNF8-ERVK3-1, SHC1, ENSG00000251298, ENSG00000249572, SNORA26, TMEM161A, PRDM11, TMEM233, SCAMP2, MOSPD2, AC096920.1, AP2A1, SNRNP25, CFAP36, H2AZ1,
PCNX3, PRDX1, ENSG00000116957, ENSG00000268744, GLS, ITK, CKS1B, NAA60, GOLGA3, FAM222B, LMCD1, STT3A, AARS1, RPS8, BAIAP2, TSPAN33, AC123912.1, CDR2-DT, RPS19BP1, DUSP7, TRAPPC11, PRKRA, MSH5-SAPCD1, LOC124904631, AL109811.4,
KLHL24, KCNQ1OT1, MAEA, ENSG00000225511, TIMMDC1, CDC20, ZSCAN2, DPP3, ARHGAP5, AIMP2, TMPOP2, CEP20, METTL1, TMEM53, STIL, NCBP1, BSCL2, ZNF441, APTR, NPHS1, APBA3, SPC24, NBR1, ENSG00000257379, ARID4A,
ZNF597, ANKZF1, BICRA, OIP5-AS1, AP4M1, GYPE, GBA1LP, MIR4449, LIN52, KDM5C, TTBK2, PHF5A, XNDC1N, ZNF710, TRIM32, Metazoa_SRP, CLSTN3, EDA, MCM9, ENSG00000258325, ENSG00000262304, RNF10, CHCHD7, SLC46A3, RMI1,
PTBP1, FAM76A, ACTN1-DT, H2AJ, EDEM3, AF129075.2, AP001062.2, TMEM218, PCLAF, MRPL18, ZNF16, PIN1, ENSG00000213904, FAM161A, WASF3, MOSPD3, CKS2, KLF6, C19orf48P, HMGB1, EXT1, STK11, MBIP, PPM1K-DT, TMEM33,
MRPS12, GBA1, ENSG00000203709, FZD1, COA4, DHCR7, EIF1, ENSG00000206145, ARFGAP1, MATCAP1, APLP2, ENSG00000278050, DYNLRB1, GLTP, AQP8, SLC3A2, ENSG00000272869, SLC26A4, ARHGAP19, JUND, CEP131, ENSG00000272888, KDM4D, FRG1CP, ZNF416,
FNBP4, PLAG1, PPFIA3, PBXIP1, SACK1D, GMFG, LOC124900433, ENSG00000254699, TYW1, CEP85, ALG11, CCT6B, BCAS3, SF1, NCBP2, UBE2V1P4, MPV17L2, TRIOBP, ENSG00000196826, PSMB4, AC084125.1, ENSG00000176700, ZDHHC24, ERCC1, HDGFL2,
TBX6, YBX1, RRBP1, FKBP14, RBM39, TIAM1-AS1, IL1R1, ENSG00000240790, POLR2K, YJU2, TMEM50A, ZFTRAF1, WDCP, OTUD5, RPL15, KATNAL2, RAB40C, CLPX, ZNF430, ENSG00000232098, ZSWIM4, TRIM45, PANK2, MYH9, FIRRE,
SAP30L, C1orf74, ARMH4, PRADC1, AC009961.1, CETN2, AC103591.3, GPR137C, PIH1D1, SARNP, ZC3H7A, LINC01756, FAM120AOS, GARNL3, MTHFD2, ATP13A1, DDIT3, SLC11A2, UBALD2, DCTN4, NRXN2, ARRDC4, MAPK8IP3, EFHB, POC1A,
RAB11A, PPP2R5A, ZFAND6, DCAF4, RFWD3, ZNF143-AS1, PHF1, ZFYVE21, SLC28A2-AS1, H1-4, SYNGR4, ADAMTSL5, GTF2IRD2B, RNVU1-26, DDX19B, ENSG00000235945, ENSG00000224786, MCM5, AZIN1, TMX2, LINC03009, KATNB1, PDAP1, KRT8, SND1,
ENSG00000259522, PTMA, STARD4, TNIP1, GRIK1-AS3, STAT3, ATP5PD, MSL3, FGD6, SREBF2, HEY1, DCBLD2, DEXI, CCT7, R3HDM1, RALB, ARFGAP2, NF2, USP10, FH, KCNAB2, KRABD5, TYK2, ENSG00000261717, H4C11,
RSPH1-DT, RIN3, SIRT2, BAIAP2-DT, TARBP2, SRGAP2C, SELENOI, MYH9-DT, CENPU, SSR4P1, DDX24, KLHL28, ELK1, ENSG00000206828, SLC26A2, SSR3, GATAD2B, FAM185A, RBBP4, RNU2-2, PHTF2, RPL38, RFX1, PLPBP, PPP2R2D,
SARS2, ANP32E, VCF2, SLFN5, HSF2, GTF2E1, ANKRD27, VPS35, LSM4, METTL14, ZBTB22, MDC1, MED7, NAGLU, CA13, NOSIP, ARL4A, H2AX, CCDC8, TPCN1, RCL1, PPP2R5E, AL158152.2, USF3, GLYATL1-AS1,
SEC31A, EVI5L, RNF121, ZBTB43, RBM42, LETM2, PPP2R1A, TLE6, SLC35B1, CEP57, AC103724.3, OTUB2, RNU6ATAC, ATP5F1E, PRKD2, LMAN2L, OTX1, AKAP13, NCOA2, NUCB1, RGS9BP, LARS1, RUVBL2, TBC1D22A, APLP1,
TDRKH-AS1, AC092720.1, VWA5A, ADARB1, ENSG00000268107, HNRNPA1, UXT, PLEKHA4, IBA57-DT, STARD3NL, IP6K1, GNAS, ENSG00000273015, SP2, TUBA1B, ENSG00000229539, ENSG00000228404, CREB3L3, HOOK2, DDX50, XRCC3, CSE1L-DT, PC, SEC11A, PHC1,
TUBB4B, ACTG1, BMS1P4-AGAP5, INO80C, ACTL6A, CNOT1, PHF14, TNRC18, CAMTA1, TIMM44, POLD2, RNU2-17P, EXPH5, ZNF211, MAGT1, YARS1, ENSG00000267002, GDAP2, PLCL1, SLC25A19, SUN2, AC100810.3, ZNF460, MBOAT2, TRIP10,
HMGN5, ENSG00000279753, FBXO31, ANKRD16, ZNF680, AC114956.1, FASN, ZNF141, MIR3188, RHPN1, ATP5MK, ENSG00000227110, LOC101927572, NUDT16, FBXO24, MAML1, MSH2, RNF13, BRCA1, CFAP184, MORF4L2, ZNF587B, B9D1, NKIRAS1, TRIM69,
TIAM1, ACTN1, CDCA3, AKAP8L, ELF4, RELCH, TMBIM6, CCNF, FUT8, AC015795.1, SHPK, UTP11, AC074050.2, CC2D2A, ID2, RNU4ATAC, TRIM17, AAAS, ENSG00000281311, SAP30L-AS1, SNORA50C, MDN1, GIPC1, RUMY2, MAF1,
ANAPC5, PLA2G6, RSPH4A, ENSG00000228791, UVRAG, HNRNPLL, CS, ZC3H6, PEDS1-UBE2V1, EPS8, SPRED2, SPEG, TPRN, WIPI1, AASDHPPT, AC008686.1, MPRIP, FICD, PDIA6, NIPAL3, GEMIN6, DDX42, CRTC3-AS1, MAP3K12, POP5,
PGAP4, BACC1, ENSG00000215146, UTP6, NUFIP2, RBM10, TOP2B, PBX3, ANKHD1-EIF4EBP3, ENSG00000267334, TTLL5, NARF, ZNF419, ENSG00000245322, ENSG00000186493, LINC01972, DRC3, AC005786.2, PROSER1, MTRR, TTC24, CIRBP, PJA2, ARPC3, AL513320.1,
MGRN1, C21orf58, CCT3, ZNF721, GDF11, DPH2, RPL7A, ENSG00000280129, POU3F2, CFAP20, SLC38A10, TRIM35, PMF1-BGLAP, LOC105372430, AC069185.1, SMIM2-AS1, NOP16, MIR638, ZNF263, CCDC136, ENSG00000255568, CARS2, JUP, AC005746.2, TXNL4B,
PEDS1, SSX3, MIEF2, ANKRD13A, AKAP8, CBX8, PDE6D, MPZL1, LAS1L, LINC01607, SEC1P, TRMT10C, SEL1L, MTR, GID4, NTPCR, SUOX, SAP30, ARHGEF25, EXOC4, PABPN1, ARMH1, BRPF3, COPS3, SWSAP1,
ENSG00000268163, ZFYVE1, ZSCAN32, PABPC1, HLA-F-AS1, SH3YL1, PSMA3-AS1, DHODH, SOD2, DNAJA3, ENSG00000261242, DEF8, C19orf81, AC069148.1, ENSG00000254678, FHIT, STRIP2, NR4A1AS, ENSG00000256632, CRYBG2, FKBP8, ADCY7, ENSG00000267140, PET100, RBMX,
VPS54, TFR2, RTTN, ZNF654, UBP1, AC231533.1, AC105137.2, SUGT1P1, MED19, NSUN6, RNF167, PXMP2, HDAC4-AS1, ENSG00000274760, DNAJA1, ARL2-SNX15, PACSIN2, EFCAB11, ATF7-NPFF, FBRS, ZBTB8B, FAM32A, PIGN, RAB6A, UBE2C,
CLSPN, CALU, IRX2, ANKRD39, AC132872.1, RIOK1, LTN1, IRF2BP2, EIF3H, BLOC1S3, AC026803.2, RPL22L1, SUFU, BAG4, DNAJC30, SFXN3, UGP2, ENSG00000223734, SMARCD2, RPL10, CELF3, PASK, KNTC1, MIR3181, HAPSTR1,
SCAI, HDAC1, LOC124900476, MLLT1, DRAP1, NDUFB5, LINC01572, SNAPC4, ZNF493, ENSG00000256742, MSANTD4, ZNF85, TOP2A, ENSG00000225234, ATP5F1B, UBR7, HERPUD1, PNPO, STRAP, RECQL, CHD8, SPC25, ACTR1B, RPLP0, NXT2,
ZNF774, ADGRL1-AS1, MEAK7, C2orf92, OGG1, LLGL1, WBP1, CCHCR1, LOC105372832, AMER1, RN7SL784P, DDOST, NFE2L1, MMAB, RPL11, MPHOSPH9, VPS52, ADGRF3, ENSG00000264920, GET4, ALPK2, ENSG00000235494, MECOM, MCU, ANKRD65,
CPNE2, SPATC1L, GSTZ1, ASF1B, ZNF436-AS1, POLD4, AP3M2, CFAP43, ENSG00000269755, PXMP4, COQ8A, PITRM1, ZSWIM1, PMEL, SAT1, ZNF213, EIF2AK3-DT, ENO1, AL080313.1, ENSG00000197912, GTPBP6, ENSG00000255507, ENSG00000261202, DDX23, GTF2IRD1,
GPR146, GNAS-AS1, ZNF300, KIF1B, JPT2, KANSL1, ZNF100, LINC01970, KHDC4, SPATA2, ZNF431, ZNF273, POLR2I, DOLPP1, HNRNPUL1, ENSG00000279599, SMG7, BMS1P4, TSC1, HDIP1, ZNF274, CREBRF, TSACC, SNAI1, ZDHHC13,
S100Z, PCF11, YWHAZ, ENSG00000264538, MEF2D, TMEM161B, SLC39A9, PRPF40A, MAPK7, GLRX5, ENSG00000166272, ACAP3, SETD5, DCUN1D4, STRBP, CCDC61, RGMB-AS1, ENSG00000237298, XBP1, TRAPPC1, TARS1, FAR1, EMG1-1, RNY3P11, GYPB,
HTT-AS, TRIM9, MCM7, PLEKHA8, ENSG00000277108, CDR2, ZFAND2A-DT, YY1, ZRANB3, EHBP1, KIF22, ARAF, SP3, CISH, PRC1, HSCB, RPS6, NSDHL, CNOT3, C11orf68, MAP3K11, CCNL2, SHARPIN, CCNG1, STAG3L3,
BAZ1B, AL137802.2, CCDC146, PKNOX1, PHLDB1, TOB1-AS1, ZNF552, GADD45B, CHAC1, MRPL4, PRSS16, YIF1B, ARL6IP6, ENSG00000225055, SYNCRIP, PEX16, PRKRIP1, RCN2, XXYLT1, DDX11, EME1, ENSG00000229703, RAB5B, ADAD2, LINC01003,
ATG9A, ASB16-AS1, TTC13, ENSG00000265342, MIR3189, SDF2, SLC52A2, MARCHF2, LSM1, BBS12, CYB5R5, CETN3, PARN, PLIN3, NXT1, RAD51AP1, TRIM68, LOC105370921, CKAP2L, DRC10, XIST, LSM10, SEC61G-DT, HAVCR2, VILL,
SLC25A25, CDK5RAP3, CNNM3, AC013394.1, TTC41P, NDUFB11, RNF20, RBBP5, MAK16, NKAIN4, FDFT1, EIF4A1, TROAP, ZNF738, PCYOX1L, CDC25A, PCYT1A, ENSG00000283352, SNHG10, ETV5, MIR7-3HG, RNU7-124P, ZSWIM3, PLEKHH2, ORMDL1,
GPC2, WDR5B-DT, APOL4, KDM4B, NABP2, RNU5D-1, CNTROB, WFS1, AC023509.3, MAST4, PSMD11, INCENP, DPAGT1, MIR142HG, ZFP41, VDAC2, CRPPA-AS1, TNPO3, KANSL3, ATP5IF1, SSBP3, ARV1, MIR4766, CDC23, MGAT2,
RAB11B, DNAJC27-AS1, NARF-AS2, LARP4B, C12orf60, CLIC1, HRAS, LIX1L, ENSG00000273432, DNAJC14, RNF34, MBTD1, ZNF709, HIST1H3B, SUPT7L, DPY19L3-DT, BANCR, PMS2, Z93930.2, GOT1-DT, ZNF473, ATP6V0A2, BLOC1S2, HACL1, GDI2,
MRPL47, INPP5B, LOC124900530, RABL3, ENSG00000272277, DLGAP5, ACSM3, PPP1R3F, NUBP2, ZNF772, SYVN1, CEP95, ENSG00000264772, XAB2, ENSG00000257303, KAT7, CHTF18, GTF3C5, STK40, ZNF726, BCAS4, GANAB, RNVU1-2, RPL36AL, PSMB3,
RNF6, ENSG00000267395, MIR22HG, GSE1, FANCB, ZNF630, SLC18B1, ENSG00000226853, LRRC28, SRSF7, STXBP5-AS1, TMUB2, USP22, NOL6, SNAI3-AS1, TARDBP, HNRNPK, ENSG00000267001, TOMM40, ENSG00000231154, RPL13A, NET1, MRPL37, ZNF8, SFPQ,
NR3C2, METTL6, GOLT1B, LINC02181, HEMK1, ENSG00000283635, AL132857.1, ENSG00000279407, ZNF77, DDA1, RNF4, SERTAD2, HSP90B1, DAZAP1, ENSG00000267280, ZNF736, ACOX1, SLF2, LINC02210-CRHR1, SPRING1, ARHGEF9, H2AZ2-DT, ABCA11P, C19orf53, DERL3,
DCAF7, ARHGAP19-SLIT1, NAT9, PPOX, ENSG00000268889, OLMALINC, FAM76B, COL5A1, ZNF92, PMF1, TP53BP1, HNRNPR, TPX2, ENSG00000235790, CCDC47, EIF1AD, AGPAT1, PHB2, ENSG00000223478, SLC30A1, PJVK, SPAG7, SLC39A1, SNORD26, DRC12,
LOC124904411, ZNFX1, CAMKMT, SYT7, RPE, DACT3-AS1, DMAC2, SSX1, PAFAH2, UNG, CRYZL1, LOC124904669, ZNF543, ENSG00000216775, MEIS2, CYTH2, AP5Z1, DOC2A, BTG1, PDXP-DT, PAFAH1B2, HAUS7, PFKM, PNKD, FOXO1,
STAT2, ZNF626, CYSRT1, MSTO1, C19orf73, IFT122, SETD3, CEP89, AC005759.1, AC008897.2, RHPN1-AS1, SPRYD3, ENSG00000278144, ZNF775, LINC02985, COPS2, LMBR1L, ZSCAN18, UBE2S, SNORD104, TXNIP, CCDC85C, TRABD-AS1, ENSG00000253320, TMEM45A,
AL139288.1, ESCO2, MAP4, H2AZ2, EPHB3, DLG4, ENSG00000273340, MTFR2, ME2, HBP1, ATP5F1C, MACO1, TADA2B, PLA2G4E-AS1, MORC2, GCNT2, CLASP1, SIVA1, LINC01409, SMIM7, ASTN2, PRR13, TEPSIN, GOT1, MAGI3,
EMP3, MFN1, ENSG00000259943, U2SURP, DROSHA, PSMB1, TREX2, GFPT1, ING1, SNHG20, C3orf18, MBD6, BLM, SAMTOR, LMAN2, C14orf93, GPR137, MVK, ZNF138, LOC105372738, ACAT2, PPM1B, KDM2B, FMN1, ORMDL2,
ACTN2, PHF19, DCTPP1, PRKCZ-DT, RAB5C, POLE, MARCHF3, ENSG00000130703, AC016738.1, LOC124904795, NOC3L, TMEM170A, ZBTB7A, OPLAH, TSSC2, ISCA2, HNRNPA0, PTPN12, DHX33, CHCHD2, CEP44, LNX2, RPUSD3, GTPBP3, SELENOO,
ARVCF, EPHA4, C9orf85, ARL2, STAG2, TOB1, ZCWPW1, 7SK, MLH1, AKT1S1, TLCD3B, ZCCHC24, LOC100507384, RBM4, TWNK, VRK3, AL138966.2, UBLCP1, YJU2B, RNU5F-1, ENSG00000259053, LOC105379327, TRAPPC6A, NCK1, NFYC,
DPH7, FBXO17, LYN, POLM, MYH10, TSTD2, TRIM4, DGLUCY, TRCR1, KLHL25, ANKRD23, INIP, SRP19, KCNH2, GPN2, GNA12, NUP155, MIR301B, ARL5B, HDAC11-AS1, ATP6AP2, SLC1A5, POLR3A, CCZ1B, TECPR1,
ENSG00000152926, GIN1, CDK16, AL355001.2, BBX, HSPB6, HABP4, XRCC2, YWHAQ, SDAD1P1, EPOR, ENSG00000267268, AC011445.2, HDAC6, MAP3K14, GATM, MNX1, ALKBH6, RAB3D, ISOC2, ENSG00000243479, ANKS3, SNRNP40, GPKOW, ASPM,
MIR3153, ZNF724, FCHO1, FZD4, BCL2L13, OXR1, TRAPPC9, ZNF407, AKR1D1, NAXD, ERAP1, ACTG1P25, KAT6B, OXLD1, ZMPSTE24, PWWP2A, ZWINT, OCIAD2, MON1B, MSMO1, STRIP1, VBP1, MIR4479, GYS1, SAMD4B,
HNRNPAB, CCAR2, NAIF1, TENT5B, ADNP, AC013565.3, COX8A, ECSIT, TAF1C, AC004917.1, ORC6, GOLPH3L, TMEM94, TMEM60, NUDT21, ARID2, ZNF174, UTP18, TPRA1, GLCCI1, FGD5-AS1, AMN1, WDR37, NACA, WDTC1,
TRIM6, E2F1, ARL15, TMEM256, ZNF436, ENSG00000224505, MSH5, LINC01778, LRCH4, WDR3, CDK2AP2, RTRAF, CCDC124, AP4B1, NR3C1, TOM1L2, AL360012.1, ELAC2, C1QTNF6, AL160313.1, RAB4B, GATAD2A, CDK5RAP1, RRP9, MVD,
ENSG00000239969

Factor: DDX20 (DEAD-box helicase 20)
